Organism: Homo sapiens
Source: miEAA, NPInter mature

microRNAs (11):
hsa-miR-125a-3p, hsa-miR-1298-5p, hsa-miR-130b-3p, hsa-miR-15b-5p, hsa-miR-185-3p, hsa-miR-378a-5p, hsa-miR-378c, hsa-miR-424-5p, hsa-miR-485-3p, hsa-miR-532-3p, hsa-miR-6088

microRNA set: NONHSAG028819
